# PC(16:0/16:0)

Organism: Homo sapiens
Source: Harmonizome dataset HMDB Metabolites of Enzymes
Set type: metabolite
Association: protein-metabolite associations by manual literature curation
Measurement: association by literature curation

Genes (77):
- ABCB4 (ATP binding cassette subfamily B member 4)
- APOA5 (apolipoprotein A5)
- ARFGAP1 (ARF GTPase activating protein 1)
- ATP10A (ATPase phospholipid transporting 10A (putative))
- ATP10B (ATPase phospholipid transporting 10B (putative))
- ATP10D (ATPase phospholipid transporting 10D (putative))
- ATP11A (ATPase phospholipid transporting 11A)
- ATP11B (ATPase phospholipid transporting 11B (putative))
- ATP11C (ATPase phospholipid transporting 11C (ATP11C blood group))
- ATP8A1 (ATPase phospholipid transporting 8A1)
- ATP8A2 (ATPase phospholipid transporting 8A2)
- ATP8B1 (ATPase phospholipid transporting 8B1)
- ATP8B2 (ATPase phospholipid transporting 8B2)
- ATP8B3 (ATPase phospholipid transporting 8B3)
- ATP8B4 (ATPase phospholipid transporting 8B4 (putative))
- ATP9A (ATPase phospholipid transporting 9A)
- BDH1 (3-hydroxybutyrate dehydrogenase 1)
- CEPT1 (choline/ethanolamine phosphotransferase 1)
- CHKA (choline kinase alpha)
- CHPT1 (choline phosphotransferase 1)
- CLC (Charcot-Leyden crystal galectin)
- LCAT (lecithin-cholesterol acyltransferase)
- LPCAT1 (lysophosphatidylcholine acyltransferase 1)
- LPCAT2 (lysophosphatidylcholine acyltransferase 2)
- LPCAT3 (lysophosphatidylcholine acyltransferase 3)
- LRAT (lecithin retinol acyltransferase)
- LYPLA1 (lysophospholipase 1)
- LYPLA2 (lysophospholipase 2)
- MOGAT2 (monoacylglycerol O-acyltransferase 2)
- PCTP (phosphatidylcholine transfer protein)
- PCYT1A (phosphate cytidylyltransferase 1A, choline)
- PCYT1B (phosphate cytidylyltransferase 1B, choline)
- PEBP1 (phosphatidylethanolamine binding protein 1)
- PEBP4 (phosphatidylethanolamine binding protein 4)
- PEMT (phosphatidylethanolamine N-methyltransferase)
- PITPNA (phosphatidylinositol transfer protein alpha)
- PITPNB (phosphatidylinositol transfer protein beta)
- PITPNM1 (phosphatidylinositol transfer protein membrane associated 1)
- PITPNM2 (phosphatidylinositol transfer protein membrane associated 2)
- PITPNM3 (PITPNM family member 3)
- PLA2G10 (phospholipase A2 group X)
- PLA2G12A (phospholipase A2 group XIIA)
- PLA2G12B (phospholipase A2 group XIIB)
- PLA2G15 (phospholipase A2 group XV)
- PLA2G1B (phospholipase A2 group IB)
- PLA2G2A (phospholipase A2 group IIA)
- PLA2G2C (phospholipase A2 group IIC)
- PLA2G2D (phospholipase A2 group IID)
- PLA2G2E (phospholipase A2 group IIE)
- PLA2G2F (phospholipase A2 group IIF)
- PLA2G3 (phospholipase A2 group III)
- PLA2G4A (phospholipase A2 group IVA)
- PLA2G4B (phospholipase A2 group IVB)
- PLA2G4C (phospholipase A2 group IVC)
- PLA2G4D (phospholipase A2 group IVD)
- PLA2G4E (phospholipase A2 group IVE)
- PLA2G4F (phospholipase A2 group IVF)
- PLA2G5 (phospholipase A2 group V)
- PLA2G6 (phospholipase A2 group VI)
- PLB1 (phospholipase B1)
- PLCD3 (phospholipase C delta 3)
- PLD1 (phospholipase D1)
- PLD2 (phospholipase D2)
- PLD3 (phospholipase D family member 3)
- PLD4 (phospholipase D family member 4)
- PLD6 (phospholipase D family member 6)
- PLSCR1 (phospholipid scramblase 1)
- PLSCR2 (phospholipid scramblase 2)
- PLSCR3 (phospholipid scramblase 3)
- PLSCR4 (phospholipid scramblase 4)
- PLSCR5 (phospholipid scramblase family member 5)
- PLTP (phospholipid transfer protein)
- PNPLA6 (patatin like domain 6, lysophospholipase)
- PTDSS1 (phosphatidylserine synthase 1)
- SCGB1A1 (secretoglobin family 1A member 1)
- SGMS1 (sphingomyelin synthase 1)
- SGMS2 (sphingomyelin synthase 2)

Link: http://www.hmdb.ca/metabolites/HMDB00564
